Organism: Rattus norvegicus
Source: miEAA, Cellular miRNAome Highly expressed mature

microRNAs (9):
- rno-miR-22-3p
- rno-miR-148a-3p
- rno-miR-92a-3p
- rno-miR-30d-5p
- rno-miR-10a-5p
- rno-miR-99b-5p
- rno-miR-143-3p
- rno-miR-27a-3p
- rno-miR-191a-5p

microRNA set: Highly expressed in Embryonic stem cell H7
